gap junction channel activity involved in bundle of His cell-Purkinje myocyte electrical coupling
Bos taurus, Gene Ontology annotations

A wide pore channel activity that enables a direct cytoplasmic connection from a bundle of His cell to a Purkinje myocyte. The gap junction passes electrical signals between the cells contributing to cardiac conduction.

Identifier: GO:0086078
Parent terms: is a gap junction channel activity involved in cardiac conduction electrical coupling
Aspect: molecular function
Evidence codes: IEA electronic annotation

Genes annotated directly (1):
- GJA5 (gap junction protein alpha 5): enables, IEA
